decreased cns synapse formation
Mus musculus (genes given as human orthologs), Harmonizome dataset MPO Gene-Phenotype Associations

a reduction in the frequency of the process of generating the initial connections between an axon and effector tissue or neuron (Mammalian Phenotype Ontology, MP_0004998)

Link: http://www.informatics.jax.org/searches/Phat.cgi?id=MP:0004998
Set type: phenotype
Association: gene-phenotype associations from phenotyping studies of knockout mice
Measurement: association by various assays depending on phenotype

Genes (12):
- STAU1 (staufen double-stranded RNA binding protein 1)
- KLK8 (kallikrein related peptidase 8)
- AGRN (agrin)
- CC2D1A (coiled-coil and C2 domain containing 1A)
- CAV1 (caveolin 1)
- ACTL6B (actin like 6B)
- LRRTM4 (leucine rich repeat transmembrane neuronal 4)
- KALRN (kalirin RhoGEF kinase)
- MECP2 (methyl-CpG binding protein 2)
- CHRNA7 (cholinergic receptor nicotinic alpha 7 subunit)
- CACNG2 (calcium voltage-gated channel auxiliary subunit gamma 2)
- PURA (purine rich element binding protein A)
